GO term: tRNA import into mitochondrion
Species: Aspergillus nidulans FGSC A4
Database: Gene Ontology annotations
Description: The process in which a tRNA is transported from the cytosol into the mitochondrial matrix.
Identifier: GO:0016031
Synonyms: cytoplasmic tRNA import into mitochondria; cytoplasmic tRNA transport into mitochondrion; cytoplasmic tRNA, mitochondrial import
Parent terms: is a RNA import into mitochondrion; is a tRNA transport
Aspect: biological process
Evidence codes: IBA biological aspect of ancestor

Genes annotated directly (1):
- ANIA_00559 (TOM complex receptor protein TOM20): involved in, IBA
